Set: Regulation of Response to External Stimulus (GO:0032101)
Species: Homo sapiens
Database: Enrichr library GO Biological Process 2026
Set type: genes annotated to a Gene Ontology biological process
Resource: http://www.geneontology.org/

Genes (141):
ACE2, ADAMTS12, ADGRA2, AGTR1, AHSG, AKNA, ALOX15, ALOX5, ANXA1, APPL1, APPL2, AREL1, ARMH4, BCL6, BCL6B, BIRC2, BIRC3, BRD4, BST1, CAMKMT, CASP1, CASP4, CASP8, CAV1, CCR2,
CD300A, CD300C, CD300E, CD300H, CD36, CD55, CELF1, CMA1, CMKLR1, CMKLR2, CUL1, CX3CL1, CXCL8, CXCR1, CXCR2, CYLD, CYRIB, DAGLB, DHX58, EFNB2, ELMOD2, EPHB2, ERAP1, F2, F2R,
F2RL1, FBXL2, FBXO2, FBXO3, FCGR2B, FGR, FOXA2, FOXP1, GATA6, GGT1, GNAT1, GP1BA, GRK1, GRK4, GRK7, GRN, GUCY2D, GUCY2F, HCK, HERC5, HRG, IFI16, IL1R1, IL20, IL36R,
IL37, IRF1, JAK2, LACC1, LETMD1, LRP8, LRRC19, MGLL, MYD88, N4BP1, NFE2L2, NLRP1, NLRP10, NLRP11, NLRP12, NLRP13, NLRP14, NLRP2, NLRP3, NLRP4, NLRP5, NLRP6, NLRP7, NLRP8, NLRP9,
NMT1, NMT2, NOD2, NR1D2, P2RX4, P2RY12, PARK7, PIK3AP1, PSMA6, PTGES, PTGS2, PTPN22, PYCARD, RARRES2, RBX1, RELA, RNF135, SAMHD1, SBNO2, SELE, SEMA7A, SETD6, SHPK, SKP1, SPAAR,
SPATA2, STK24, TIRAP, TKFC, TNFSF4, TRAF3, TREM2, TRIM5, UFL1, USP14, USP18, WNT5A, XCL1, XIAP, ZBP1, ZMPSTE24
